amylin receptor activity
Sus scrofa, Gene Ontology annotations

Combining with amylin to initiate a change in cell activity.

Identifier: GO:0097643
Parent terms: is a calcitonin family receptor activity
Aspect: molecular function
Evidence codes: IEA electronic annotation

Genes annotated directly (3):
- RAMP3 (receptor activity modifying protein 3): enables, IEA
- RAMP1 (receptor activity modifying protein 1): enables, IEA
- CALCR (calcitonin receptor): enables, IEA
